# ZUP1 deubiquitinase (ZUP)

Organism: Homo sapiens
Source: HGNC gene groups

References: PMID:29476094, PMID:29563501, PMID:29576527.

Members (1):
- ZUP1 (zinc finger containing ubiquitin peptidase 1)

Identifier: HGNC group 1820
Parent terms: subgroup of Deubiquinating enzymes
